FGGY (Homo sapiens): relations recorded in MSigDB transcription factor motif sets

FGGY has its expression controlled by HNF1A; LEF1; PAX4; TCF4.